Blood-cd4-positive, Alpha-Beta Memory T Cell
Homo sapiens, Enrichr library Tabula Sapiens

Set type: marker genes of a cell type
Resource: https://tabula-sapiens-portal.ds.czbiohub.org/

Genes (100):
MT-CO1 RPL3 RPL10A TMSB10 H3-3B MT-CO3 RPS27 HBA2 PTMA MT-ND4 RPS15 TPT1 RPS19 RPL6 RPL12 RPS13 RPLP1 RPL7 RPS2 RPS5 MT-CYB RPL26 RPL7A RPS25 MT-ND2
RPL15 RPS11 RPL23A RPS27A RPS29 ACTG1 IL7R RACK1 RPL38 RPL8 FTL RPL30 RPL27 RPL14 EIF1 RPL21 TMSB4X RPL9 RPS21 RPL37A RPL39 RPL41 B2M RPS23 RPL27A
RPS4X BTG1 RPS3 EEF1A1 RPS6 S100A8 RPLP2 RPL18A RPL5 RPL32 RPS3A FAU MT-ND3 RPS24 RPS20 RPL4 RPS14 RPS8 RPS7 MT-CO2 RPL34 RPL19 RPS9 MT-ND5 RPL35
RPL31 RPLP0 RPL37 UBA52 RPS16 S100A4 MT-ND1 RPS28 RPSA FTH1 S100A9 RPL13A RPS15A RPL35A MT-ATP6 HLA-A EEF1B2 RPL36 RPS18 TXNIP RPL11 RPL29 RPL18 NACA RPL28
